# BAY 59-3074

Organism: Homo sapiens
Source: Probes & Drugs

Targets (6):
- GPR183 (G protein-coupled receptor 183): cellular pActivity 5.51
- MEN1 (menin 1): biochemical pActivity 6.15
- RORC (RAR related orphan receptor C): biochemical pActivity 4.72
- CNR1 (cannabinoid receptor 1): partial agonist; biochemical pActivity 7.32
- KMT2A (lysine methyltransferase 2A): biochemical pActivity 6.15
- CNR2 (cannabinoid receptor 2): partial agonist; biochemical pActivity 7.34; cellular pActivity 7.34
